Gene list: multivesicular
Species: Homo sapiens
Database: Harmonizome dataset GeneRIF Biological Term Annotations
Set type: biological term
Association: gene-biological term associations from literature-supported statements describing functions of genes
Measurement: association by literature curation

Genes (45):
AP3D1, FN1, EIF3A, TSG101, PTPN1, PIKFYVE, SNX17, NDRG1, STAM, CHMP4B, SNX3, DNAJC13, IST1, SNX12, LDLR, RILP, ARF6, SCAMP3, VPS4A, AP1G2, HGS, TBK1, FASLG, LRP6, WWP2,
ITGB1, PDCD6IP, MYLIP, IFITM3, VPS36, APP, PMEL, VPS25, PLD2, STAMBP, SNF8, CD63, CHMP3, EGFR, ITGA5, LRSAM1, SDCBP, CHMP6, MYO1B, LRP5
